Organism: Mus musculus (genes given as human orthologs)
Source: Harmonizome dataset MPO Gene-Phenotype Associations
Set type: phenotype
Association: gene-phenotype associations from phenotyping studies of knockout mice
Measurement: association by various assays depending on phenotype

Genes (12):
- STAM (signal transducing adaptor molecule)
- BMAL1 (basic helix-loop-helix ARNT like 1)
- HMGA2 (high mobility group AT-hook 2)
- PRKG1 (protein kinase cGMP-dependent 1)
- USP14 (ubiquitin specific peptidase 14)
- IMMP2L (inner mitochondrial membrane peptidase subunit 2)
- ADA (adenosine deaminase)
- OTC (ornithine transcarbamylase)
- ADORA2B (adenosine A2b receptor)
- SERPINC1 (serpin family C member 1)
- ATP7A (ATPase copper transporting alpha)
- NOS3 (nitric oxide synthase 3)

Gene set: abnormal penile erection
altered ability to achieve a rigid state of the penis obtained in the condition in which the erectile tissue is filled with blood (Mammalian Phenotype Ontology, MP_0001379)
Link: http://www.informatics.jax.org/searches/Phat.cgi?id=MP:0001379
